# From Human Follicle Stem Cells

Organism: Homo sapiens
Source: Enrichr library Enrichr Users Contributed Lists 2020
Set type: gene lists contributed by users
Resource: https://maayanlab.cloud/Enrichr

Genes (1271):
GRM4, RIN1, ATP13A2, IRF3, DPH2, NFIL3, TSPAN32, KLF10, PANK4, RAPGEF3, MAPK13, KRTCAP3, TBR1, PPP1R18, RHOU, FOXP1, TRIM67, HSD11B2, PAM16, DPF1, CELSR1, SHISA5, FOXO6, KIF13A, PITX1,
VPS37C, RPL29, HOXC10, TMEM134, ARID5A, MIR148A, HHATL, JAG1, BRI3, VEGFA, LEMD1, EXOC8, NOG, WWTR1, EGLN2, GPR3, FADD, ZCCHC24, CDC42BPG, GSN, SPOCK2, EML2, NOTCH1, AKNAD1, WNT3A,
SPNS2, SIPA1L1, PRODH, BCAR1, CCNK, LRCH1, HS6ST1, RAMP1, VAMP2, BCL2L11, ABTB2, CAPNS1, FOXB2, AKT1, APOE, RPL8, H6PD, ZFAND3, WNK4, PRKCA, ASPRV1, YWHAZ, CSNK1E, KRT8, FILIP1L,
KCNH4, IFFO2, RNPEPL1, ZFYVE21, ARTN, COL1A1, IRF5, EDN2, MAFK, PLK5, PCK1, PTMS, CTDSPL, PRMT1, RPLP0, HSPA1A, MCL1, BOK, TMPRSS2, EEF2K, RPL11, MAP1LC3A, KCNC4, PLEKHG3, JUNB,
SEMA4B, ZC3H12A, ASS1, CADM1, TMEM120A, CTDSP2, RCOR2, CACNA1C, ZDHHC7, IQSEC1, ABR, OTX1, GFRA4, PDE4B, LHX1, ACTN1, GPX1, KDM6B, SRSF3, TJP3, DYSF, ADAMTSL5, RUVBL2, FGFR3, HOPX,
TMBIM1, PTGES, RAB11FIP4, ABLIM1, COL16A1, HSPB8, SH3BP2, BCL9L, SPECC1L, APRT, MCF2L, UCK2, MAPK8IP1, FOXD4L4, ARHGEF1, LRRC4, TACC3, GNA15, ADAM33, USP2, PHLDA3, NPTX1, TNNT2, COL2A1, EFNB1,
RAPGEFL1, FXYD3, FCGBP, DUSP1, EVX1, HMX1, OSGIN1, SDK2, LFNG, MICALL1, TMEM132B, SYNGR2, MXD4, SCX, ACAP3, CAPN1, SLIT3, SFN, PER1, DMBX1, NDUFA10, QRFP, LASP1, LRRC24, MIR345,
OSR2, FOXD4L3, COL27A1, PIM3, CSNK1G2, TPCN2, TSPAN4, PEX26, DTX2, TAGLN2, CBX6, GAMT, DUSP7, LZTS2, CEBPB, NOTUM, UNC13D, ZBTB48, PLXNA2, GATA2, SPSB2, MACROD1, LENG9, FBLN2, GPS2,
DEXI, SLCO4A1, SHB, EGFR, FOXN3, DDO, TIGD5, IER5, TEAD3, LMTK1, EFNA4, TPRA1, JMJD7-PLA2G4B, MYH14, VAMP3, PITPNA, SLC5A10, MOCOS, VGLL4, DNMT3A, ALDOA, MAF, MNX1, GJB2, MARK2,
ID2, TFEB, PIPOX, TRAK1, CALHM2, MDGA1, PRSS56, SIX2, LTBP4, MIR205, CHST12, AHNAK, TBC1D22A, SLC19A1, TTYH2, CD207, IGF2, FLNB, CABP7, KRT5, RABAC1, RARA, GOLGA7B, ONECUT3, LRRC41,
CD82, BMF, TUFT1, CDH1, LMX1B, TUBA1C, ZBTB2, CLK3, AQP7, NKX2-3, AMPD3, ING2, VSIG8, CRELD1, SPRED2, KAZN, RAC3, IFI30, VIPR1, NOA1, ALK, TBC1D16, GPC1, GPR146, ATP2A3,
RNF19B, HOXC12, FOXC2, TOM1L2, CIRBP, TOR3A, MOCS1, PALM3, LRRFIP1, TNS1, ERRFI1, GBX2, SCNN1A, HTR6, ATOX1, RPS14, ALX3, PDGFB, ELFN2, SMAD6, NDUFA11, GIT1, BCL3, TMTC1, PPP2R5C,
SPSB4, PDLIM7, PRDM16, TESC, GP1BB, DGKZ, PLEKHG6, AHDC1, AGAP3, TAGAP, EHBP1L1, NUMBL, FLRT1, OCEL1, IGSF3, ADAMTS1, BARX1, EN1, TNS3, SLC33A2, ACADVL, MARK4, RUNX1, KIF21B, PITPNM3,
STEAP3, LRRC10B, TLX1, LGALS12, ZBTB16, RTN2, PLXDC1, BARX2, MYLIP, HOXC5, SERTAD1, MPV17L2, HSPA8, CDK18, ARID3A, SLC44A4, SERTAD3, PLXNB1, MBD6, BTD, AMIGO3, KDM4B, CDKN1C, SYT8, MAP3K1,
TMCC3, CD248, HCN2, SLC39A11, SHANK1, ANGPTL2, MMP17, TMEM160, LDLRAP1, KCNK16, WWOX, BAIAP2L2, JUND, KDM1B, RAB44, HSPA12B, IRF2BP2, TMCC2, TMEM125, NTN1, ZMYND8, KRT15, NR5A1, PPP1R1B, DLG1,
VDR, PCCA, FOXN1, TSPAN11, RHOQ, SH3BP1, SDC1, KRT19, ORM1, PSAPL1, NKX6-2, AGRN, ITPR3, JUP, NTRK1, PTMA, NKX6-1, KIF26A, PKD1, SHMT2, TLR5, CCDC85B, PLEKHH3, KLF9, MIDN,
HIP1R, CLTB, EGR1, CCDC28A, ELF4, LAMB3, PNMT, YPEL3, TLE3, SHF, DDIT4, GINS2, UCP3, ELOVL1, PERP, RPLP0P6, ATP1A1, KLF4, BAIAP2, IRF6, RSPH9, RAC1, ACTN4, ROM1, CACNB1,
PXN, PSAP, FBLN1, AK1, SYNJ1, LGALS7B, RYBP, FZD1, PDLIM2, NRXN2, ESRP2, PITPNM1, DIP2B, SMARCD3, HR, LIMD1, KLF3, TMC6, SLC5A5, LYL1, SOX9, SRCIN1, MPG, HMX2, TEKT4,
HES7, PDLIM4, FBF1, FABP3, PARD6G, PPARD, RAB11FIP3, TBC1D2, EPHB4, CBX2, TRMT61A, LSM3, AFF1, SSBP3, PEX10, PRPH, DUSP8, CDK5R2, KCTD11, OPLAH, EPHA2, SPRY4, ZFPM1, CTSD, BDH1,
NEURL1B, KLF13, FOXO3, SMARCD2, EFNB2, LRP5, CYP26B1, PHC2, AQP3, IER2, DLX3, YBX2, SRF, MYO7A, KCTD15, TMEM184A, MEGF6, CDKN1A, SLC2A6, RIPK4, RPL38, PWWP2B, KRT14, COL18A1, ARL8B,
ESPN, CAPN13, DMRT1, HOXD9, ABCB6, WASF2, TREH, ZFP36L2, GPR68, INSR, CRISPLD2, SUSD2, HOXB9, CLIC4, CPN2, SACK1D, CERK, ABCB9, TNK2, ZCCHC2, ENHO, MIR140, OSBPL3, CDC42EP1, HSPB9,
RHBDF2, EIF2D, OSBPL5, TRIM65, C1QTNF1, SDC4, FOSL1, RNF126, LSM4, MAD1L1, EPHB3, ITGA3, LIMD2, MYOM3, MIR193B, DHRS3, HSP90AA1, NKX2-5, ESPNL, SLC16A3, NCCRP1, COMT, MIR375, MYO18A, GZMM,
KLHL30, BAHCC1, WNT4, DOLPP1, SLC43A2, SSBP4, PDE12, TSPO, LLGL1, B4GALT1, TBX2, NKD1, PTPN1, DNAJB1, PHF12, PLCH2, RASSF5, SLC35B2, HNRNPF, LYPD3, CASZ1, BCL11B, FGF11, ENTPD2, SBSN,
GALE, SLC6A6, CARHSP1, CHST3, PMEPA1, SLC39A13, CRELD2, KRT74, ERGIC1, HOXB6, TNS4, ALOX5AP, STAT5A, CTNNB1, PRSS8, ACOT7, MFAP2, SRP9, AMH, ATOH8, TLX3, IL34, CRTC1, LGR4, MAFA,
EVPL, TIMP3, IRF8, NECAB2, ZBTB46, GDPD5, DAPK2, UMPS, CNNM4, BTG2, HOXA10, HES3, RUSC1, NACAD, TBC1D8, MED13L, VSX2, ZMIZ1, CDK8, CLDN19, MINK1, SACK1F, RHOB, SIPA1L2, HES6,
PDGFRA, UBE2T, WNT11, CRAT, GSG1L, SACK1A, PKN3, IGSF8, PHLDB1, NPC1, CRABP2, CLSTN1, LHX2, ISYNA1, FOS, PTPRS, NUDT16L1, FOXO1, SRSF2, CCDC6, ATG4A, WNT10A, KCNK7, TAC4, SARDH,
NUDT18, LTBP3, LEMD2, TAPBP, TRMU, CCND1, EMP1, PRSS57, CHRM4, RAB6B, TTLL12, SNX33, SLC12A4, MICAL3, CPT1A, TSPAN15, CDCP2, ARHGEF4, CSRNP1, MIR152, UNC119, ANKRD13B, AKT1S1, MAP3K11, CAMSAP3,
RRAS, COL5A1, OTOP3, DCXR, NFKBIA, RUNX3, IRX4, EPHA1, HDAC5, TRPM1, CRIP1, BAG5, HOXB13, POLA2, TBC1D10A, ARHGAP23, SLCO3A1, MEF2D, NR2F6, MAPKAPK3, ODC1, TET3, THOC6, PITPNB, ARHGEF16,
ID1, HOXD11, SPINT2, MSX2, SRC, RXRA, KCNH1, NUFIP2, CPNE5, TFAP2A, COL8A2, IER5L, MIRLET7B, MAGOH, UBE2R2, FOXK1, BMP7, SCRT2, HAAO, ZDHHC18, EFNA3, TCF7L1, BIN3, SKIL, GSE1,
RNF208, FZD2, SORCS2, SCARF2, ZBTB7B, NINJ1, CISH, INHBB, HSPG2, COMMD7, IRX1, GEM, COXFA4L2, COL7A1, MYO1C, SOX15, LMNA, MEF2A, GOLPH3, SMYD2, SELPLG, DBI, HOXC9, FOXP4, ATP2A2,
CCNO, ATP8B2, FOSL2, TNFRSF1A, TUBA4A, TIAM1, NR4A1, MYL10, TMEM120B, GJB4, SERTAD4, AMOTL2, RTN4RL2, PPP1R9B, TST, CTTN, SLC25A29, XRCC3, WWC1, CHIT1, KLK10, TOMM20, LBX1, CAPN11, FAT2,
PPP1R35, PPARGC1B, ID4, UBXN1, RNGTT, ALDH4A1, SORBS3, GRIFIN, DOT1L, ORM2, OGFOD2, DNAJB5, FBRSL1, ULK4, TOR1B, HYAL1, PAX7, LRFN4, PINK1, CXXC5, AQP7P3, NCOR2, ROR2, SCMH1, CLIC3,
NUDT14, SASH1, LINGO1, CAPN12, TCP11, DBP, TBC1D10B, TEF, NEAT1, DYRK1A, DAB2IP, GALNT2, EGR3, ANKRD10, EHD1, LRRC32, LIPG, CCDC124, GLP1R, KCNQ4, CFL1, CAMKK1, EPPK1, GFOD1, MIR3065,
GJD3, PKP1, TMEM201, MIR196B, CAMK2N1, CEBPG, SEMA3B, IL17RC, DLGAP4, FOXF2, PLEC, GPR84, TRIM62, PLXNB2, GAL, FIBCD1, AQP7B, CDT1, TMEM54, DHCR7, SMTN, MAP4K4, ATF3, SEMA3F, SPPL3,
PPP1R13L, ADORA1, MAFF, ZCCHC14, PDK2, GLI2, PRRC2B, EPHX1, PAQR5, RCAN1, TIMM13, SLC45A1, MAPK15, TMEM53, S1PR5, TACC2, FGF4, HDAC7, TMEM43, SOCS1, EZR, ENGASE, MIR483, DAND5, HIC1,
B3GNT4, SKOR1, SEMA4C, FOXD4L6, SHANK2, SLC32A1, CBR3, SLC38A8, HEXIM1, RGS3, EBF4, HMG20B, SREBF1, CRYBA2, CYP46A1, PEF1, TSC22D2, ZC3H3, ARL8A, SACK1G, ALAD, DNAJB12, MICAL2, S100A3, ADAMTSL4,
CUX1, HMX3, SLC16A13, TMEM63A, CBX4, LRIG1, RASSF1, PDGFA, PKP3, PTP4A3, GNB1L, HCRTR1, KDM2B, ITGB4, CCDC33, SYNGR1, ASAP1, MIR34A, PRDM11, CCDC9, PGBD5, BMP8B, CENPB, SACK1H, BARHL1,
TRPV4, RASSF7, PHF23, NR1D1, TGIF1, IRX3, HOXD12, GATA4, PRDM12, MOGS, RAB11FIP5, NXPH3, PDZD2, REEP4, HRH3, PPL, NADK, MFNG, HNRNPL, FGF18, IHH, CILP2, PDXP, BCKDHA, NBL1,
CBX8, NFKB2, MST1R, LHX3, SYNPO, NFIC, TINAGL1, NR2E1, TRAF7, VWA2, GADD45G, TOP1, TNXA, MYH9, ARAP1, SOX8, CALM1, MN1, FGFR2, SIGIRR, TNRC18, RHBG, ITPKC, MEX3D, ADRA2A,
HOXC11, FNBP1L, PIM1, CD63, RFX2, VANGL1, EFNA1, LMO1, EPHX3, TNXB, MIR129-1, RHBDF1, GSPT1, ARHGEF2, FOXD2, THRA, TPTEP2-CSNK1E, ZBTB17, SMAD7, AUH, ECE1, PARP11, FURIN, LAPTM4A, CSPG4,
TMEM45B, CHMP6, FAM131C, PIK3R2, INPP5A, FOXJ1, HIC2, FAM53B, RARG, MAN1C1, KRT80, SCN5A, S100A6, MPRIP, ADAMTSL2, NFIX, GGNBP1, CAPZB, HMG20A, PAX5, HOXA11, LAMA5, PLEKHG5, PRKCD, SH3BP4,
SULF2, CCR7, KLHL21, TMEM79, S100A14, ANAPC2, XIRP1, ETS2, PRR7, RCC2, TGFBI, MRPS31, IL20RB, HOXA13, CRY2, SYTL1, RAB20, SLC4A9, FOXL1, PRKAG1, SKI, CHDH, VAC14, SLC2A1, OLIG2,
FZD7, SLC50A1, NCDN, SLC29A2, GRIN2C, HSPB1, PPP1R14B, MIR194-2, CNKSR3, FGD2, BMP8A, LRRN2, HES1, DVL1, AFAP1L2, JAG2, TRIM8, EFNA5, HOXC13, MEN1, MLXIPL, FPGS, PTH1R, MYL6, RPL31,
CUEDC1, SH3TC1, MICALL2, MIR23A, PNKP, TRIM47, KANK1, PCDH1, NCK2, BICD2, DDR1, CASKIN1, MCTS2, PLB1, RALGDS, VDAC1, TNFAIP2, SLCO2B1, SACK1B, MAFB, FOXD4L5, MORN1, DUSP6, GPR132, ULK1,
NGFR, TRAF3, SLC25A39, BCR, IER3, PEBP4, PLD4, BRD1, ARHGEF19, IRGQ, CNOT12, SIK1, EIF1, VAV2, KCNB1, COMP, TTC39C, NFATC1, MERTK, PSEN2, SLC3A2, ZBTB7A, ATAD2B, KCTD17, PEX14,
CAV1, DVL1P1, LGALS7, SGSM3, DMPK, MRPL38, CAPN8, PTPRF, PARD6B, GJB6, TRIM29, PAQR4, CASKIN2, RAB15, PITX2, GGN, NPM3, PTGER1, RAB17, DMRTA2, ACTG1, FOXD4L1, CSRP1, SYK, SOCS3,
MALAT1, NFE2L2, HMGN2, LAD1, PSD2, POU3F1, FOSB, TSPAN9, FBXL14, SLC16A11, FBXL18, GAS2L1, KIFC3, KRT17, HSP90AA4P, GRHL3, PLBD2, GTF2I, CXCL14, RAB43, DALRD3, GRN, FAM53A, MICOS10-NBL1, DDN,
NXPH4, LBH, SPARC, CIC, SNAI3, INF2, PLEKHG2, TBC1D14, RASD2, SLC16A8, LHX9, CD9, CBLN3, DEGS2, CDC42EP4, FIGNL2, PER2, CHD3, REEP5, AXIN2, S100A2, LGR6, CCND3, PLA2G4B, MAPK8,
EMX1, PLXND1, UNCX, PPP1R15B, RPLP1, TLE2, SHISA2, RNF112, PLCG1, DOK4, SLC29A1, PADI1, NES, SLC35E4, RPH3AL, SSH3, FASN, SEC14L1, RBBP6, P4HA1, GADD45B, SLC7A1, HES2, TBX1, NCS1,
EMP2, ENC1, RAP1GAP, ELL, FEM1B, PTK2, BANP, WNT7B, KCNQ1, WNT1, SLC25A48, ID3, CD151, POU2F3, CELSR2, CCND2, CORO2A, DUOXA2, RGL2, TRIO, QRICH2, TOB1, FSTL3, IMPA2, SIM2,
HS3ST3B1, ERF, ETF1, EBF3, BCOR, SLC35H1, OSBPL2, SNX18, MYL9, ELFN1, ARHGAP22, RAI1, STX6, MXRA7, SLC27A3, LLGL2, FOXD4, PPP1R37, DLL4, ZFR2, ZFP36L1
